Gene list: SNU-601
Species: Homo sapiens
Database: Enrichr library DepMap CRISPR GeneDependency CellLines 2023
Set type: genes whose CRISPR knockout reduces the fitness of a cancer cell line
Resource: https://depmap.org/

Genes (472):
AARS2, ABHD15, ABRAXAS1, ACAD9, ADAT3, ADSS2, AHCYL1, AIFM1, AJM1, ALDOC, ALG10B, ANAPC13, APEX2, AQP7, ARHGEF7, ARID1A, ARMC6, ARTN, ASCC3, ASH2L, ATIC, ATP5PF, ATP5PO, ATP6V0E1, ATXN10,
ATXN7L3, AURKAIP1, BARD1, BCL9L, BCS1L, BET1, BOD1L1, BOLA3, BRAP, BRAT1, C2orf68, C9orf78, CAB39, CABP4, CAD, CAND1, CBLL1, CCDC12, CCDC137, CCDC144A, CCDC22, CCDC93, CD151, CDK10, CDK5RAP3,
CENPP, CEP43, CHKA, CHTF18, CHTF8, CIP2A, CIT, CNN2, COA3, COA5, COA6, COA7, COASY, COMMD8, COMTD1, COP1, COQ2, COX10, COX11, COX5B, COX6C, CRYGD, CSF3R, CSH2, CTBP2,
CWC25, CYC1, DARS2, DCTN1, DDA1, DDX1, DDX28, DENND4C, DERL2, DHODH, DHX35, DLD, DLST, DNAJB12, DNAJB6, DNAJC13, DPH2, DPY30, DRG1, DSCC1, EARS2, EDC4, EFR3A, EHBP1L1, EIF5B,
ELOVL1, EMC8, ENO1, ENSA, EPOP, ERAL1, EXOC7, EXOC8, FAAP24, FAM50A, FANCM, FARS2, FASTKD5, FCHO2, FERMT1, FH, FOXRED1, FPGS, GADD45GIP1, GAGE12H, GART, GATAD1, GCSH, GEN1, GET1,
GET4, GFM1, GFM2, GGNBP2, GJD3, GLMN, GLRX5, GNPNAT1, GOLGA6D, GOLGA6L6, GOLGA8M, GPRIN3, GRK2, GSTM2, GTPBP8, GUCA2A, H2AC7, H2AC8, H2BC3, H3C11, H3C4, HAPLN2, HAPSTR1, HARS2, HEXIM1,
HIGD2A, HIKESHI, HK2, HMCES, HMGN1, HNRNPA1, HNRNPA1L2, HRH3, HSD17B10, HSP90AB1, HSPA13, HUS1, HYCC2, IBA57, IDH3A, IFITM2, IGF2BP2, ILK, IMMT, IMPDH2, INTS14, INTS15, IREB2, IRF2BP2, ISCA1,
ITGB1, JTB, KAT2A, KCTD10, KHSRP, KIF14, KLF16, KLHDC8A, KRAS, KRT72, KRTAP10-1, KRTAP10-9, KRTAP5-3, KRTAP9-6, LARS2, LCE1B, LCMT1, LCN10, LEMD2, LGALS9, LGALS9B, LIAS, LIG1, LLGL2, LRRC37A3,
MAF1, MAP1LC3B, MAPKAP1, MARCHF5, MBTD1, MBTPS2, MCPH1, MCTS1, MDC1, MDK, MED25, MED7, METTL17, MGAT1, MIB1, MIMS1, MIX23, MMACHC, MOG, MRE11, MRPL11, MRPL12, MRPL13, MRPL15, MRPL16,
MRPL17, MRPL18, MRPL22, MRPL23, MRPL24, MRPL46, MRPL47, MRPL50, MRPL51, MRPL52, MRPS15, MRPS17, MRPS18B, MRPS2, MRPS25, MRPS26, MRPS27, MRPS28, MRPS31, MRPS35, MRPS6, MRPS7, MSL1, MT1G, MT1HL1,
MTHFD1, MTIF2, MTMR6, MTMR9, MTR, MTRF1L, MXRA7, MYBL2, MZT2B, NAA30, NAA35, NAA38, NACA2, NAMPT, NBPF3, NCOA4, NDUFA1, NDUFA13, NDUFA2, NDUFA3, NDUFA6, NDUFA8, NDUFA9, NDUFAF3, NDUFAF4,
NDUFAF6, NDUFAF7, NDUFB11, NDUFB6, NDUFB8, NDUFC1, NDUFS1, NDUFS2, NDUFS7, NDUFV2, NFATC2IP, NFE2L3, NFU1, NMNAT1, NPEPPS, NSMCE2, NSMCE4A, NSUN4, NUTM2A, ODAD1, OR10C1, OR1E2, ORC3, PARL, PARS2,
PDCD5, PDE6G, PF4, PFAS, PFDN4, PGP, PHF12, PIK3CA, PMVK, PNKP, POLQ, POM121, PPCDC, PPCS, PPM1M, PPME1, PPP6C, PPY, PRDM10, PRDX1, PRR30, PRRC2A, PSG2, PSMG1, PTAR1,
PTBP1, PTCD1, PTH2, PTMS, PTTG1, PUM1, PYURF, QRSL1, RAB10, RAB11A, RAB15, RAB1A, RAB6A, RAB7A, RABIF, RARS2, RASA4, RB1CC1, RBM12, RBM15, RBM18, RBM5, REV3L, RFFL, RFK,
RFWD3, RGP1, RHNO1, RICTOR, RNASEH2A, RND1, RNF168, RPIA, RPRD2, RPUSD4, RSPH9, RTN4IP1, RTRAF, SCAF4, SCO2, SCRT1, SDHAF1, SDHAF2, SDHB, SEPHS2, SERF2, SFTA2, SIGLEC11, SKIC2, SLC11A2,
SLC1A5, SLC25A25, SLC25A26, SLC25A5, SLC26A11, SLC2A1, SLC39A10, SLC3A2, SLC4A7, SLC7A5, SNAP29, SNRNP48, SPNS1, SRA1, SSBP1, SSBP3, STARD7, STK40, STXBP3, SUPT20H, SVBP, SZRD1, TADA1, TADA2A, TADA2B,
TADA3, TAF13, TAF5L, TAF6L, TAFAZZIN, TBC1D9B, TCF7, TCF7L2, TDP2, TEFM, TGFBRAP1, THRAP3, TIPRL, TKT, TMCO6, TMEM278, TMEM41B, TNFRSF8, TNNT2, TPK1, TPRKB, TRAF2, TRAPPC2L, TRMT10C, TRMT6,
TRUB2, TTC14, TTC7A, TUBB3, UBA5, UBB, UBE2K, UBE2Z, UBXN4, UCHL5, UFC1, UFM1, UFSP2, UGP2, UMPS, UQCR10, UQCRB, USF2, USP1, UXS1, VEZF1, VEZT, VPS16, VPS29, VPS45,
VPS52, VPS54, WARS2, WASHC2C, WASHC5, WDR48, WDR73, WDR88, WDR91, YAP1, YEATS2, YME1L1, YTHDF2, ZBTB9, ZC3H13, ZER1, ZNF217, ZNF236, ZNF468, ZNF511, ZRANB2, ZZZ3
